# positive regulation of receptor localization to synapse

Organism: Mus musculus
Source: Gene Ontology annotations
Aspect: biological process
Evidence codes: IMP mutant phenotype; ISO sequence orthology

Any process that activates or increases the frequency, rate or extent of receptor localization to synapse.

Genes annotated directly (4):
- Dbn1 (drebrin 1): involved in, IMP PMID:25865831
- Stx7 (syntaxin 7): involved in, ISO
- Tyrobp (TYRO protein tyrosine kinase binding protein): involved in, IMP (occurs in brain; has input Ntrk2; occurs in brain; has input Gria1; occurs in brain) PMID:15601948
- Zdhhc3 (zinc finger, DHHC domain containing 3): involved in, IMP PMID:17151279

Identifier: GO:1902685
Synonyms: positive regulation of receptor localisation to synapse; up regulation of receptor localisation to synapse; up regulation of receptor localization to synapse; up-regulation of receptor localisation to synapse; up-regulation of receptor localization to synapse; upregulation of receptor localisation to synapse
Parent terms: is a positive regulation of biological process; is a regulation of receptor localization to synapse
Regulates: positively regulates receptor localization to synapse
